microRNA set: radial pattern formation (GO:0009956)
Species: Mus musculus
Database: miEAA, GO Annotations indirect mature

microRNAs (8):
mmu-miR-297a-5p, mmu-miR-1952, mmu-miR-698-3p, mmu-miR-343, mmu-miR-3473c, mmu-miR-3086-3p, mmu-miR-302a-3p, mmu-miR-15a-5p
